Organism: Bos taurus
Source: Gene Ontology annotations
Aspect: cellular component
Evidence codes: IBA biological aspect of ancestor; IEA electronic annotation

Genes annotated directly (1):
- DAG1: part of, IBA; IEA

Further genes annotated to more specific terms (6):
SGCA, SGCZ, SGCG, SGCE, SGCB, SGCD

GO term: dystroglycan complex
A protein complex that includes alpha- and beta-dystroglycan, which are alternative products of the same gene; the laminin-binding component of the dystrophin-associated glycoprotein complex, providing a link between the subsarcolemmal cytoskeleton (in muscle cells) and the extracellular matrix. Alpha-dystroglycan is an extracellular protein binding to alpha-laminin and to beta-dystroglycan; beta-dystroglycan is a transmembrane protein which binds alpha-dystroglycan and dystrophin.
Identifier: GO:0016011
Parent terms: is a plasma membrane protein complex; part of dystrophin-associated glycoprotein complex
Child terms with annotated genes: sarcoglycan complex (6)
